microRNA set: NONMMUG038646
Species: Mus musculus
Database: miEAA, NPInter precursor

microRNAs (1):
- mmu-mir-212
